Organism: Homo sapiens
Source: Probes & Drugs

Targets (5):
- ALK (ALK receptor tyrosine kinase): cellular pActivity 7.89
- CYP3A4 (cytochrome P450 family 3 subfamily A member 4): biochemical pActivity 5.48
- INSR (insulin receptor): cellular pActivity 6.15
- KCNH2 (potassium voltage-gated channel subfamily H member 2): biochemical pActivity 6.0
- NPM1 (nucleophosmin 1): cellular pActivity 7.89

Compound: PD129862
